Gene list: Negative Regulation of Myeloid Leukocyte Differentiation (GO:0002762)
Species: Homo sapiens
Database: Enrichr library GO Biological Process 2026
Set type: genes annotated to a Gene Ontology biological process
Resource: http://www.geneontology.org/

Genes (39):
- ADIPOQ (adiponectin, C1Q and collagen domain containing)
- APCS (amyloid P component, serum)
- C1QC (complement C1q C chain)
- CALCA (calcitonin related polypeptide alpha)
- CARTPT (CART prepropeptide)
- CCL3 (C-C motif chemokine ligand 3)
- CDK6 (cyclin dependent kinase 6)
- CEACAM1 (CEA cell adhesion molecule 1)
- DUSP18 (dual specificity phosphatase 18)
- ERFE (erythroferrone)
- FBN1 (fibrillin 1)
- FSTL3 (follistatin like 3)
- GPR137 (G protein-coupled receptor 137)
- GPR137B (G protein-coupled receptor 137B)
- GPR55 (G protein-coupled receptor 55)
- HOXA7 (homeobox A7)
- IL4 (interleukin 4)
- INHA (inhibin subunit alpha)
- INHBA (inhibin subunit beta A)
- KISS1 (KiSS-1 metastasis suppressor)
- KISS1R (KISS1 receptor)
- LILRB3 (leukocyte immunoglobulin like receptor B3)
- LILRB4 (leukocyte immunoglobulin like receptor B4)
- LRRC17 (leucine rich repeat containing 17)
- MAFB (MAF bZIP transcription factor B)
- MYC (MYC proto-oncogene, bHLH transcription factor)
- PRDM16 (PR/SET domain 16)
- PTPN2 (protein tyrosine phosphatase non-receptor type 2)
- QKI (QKI, KH domain containing RNA binding)
- RARA (retinoic acid receptor alpha)
- RUNX1 (RUNX family transcription factor 1)
- STAC2 (SH3 and cysteine rich domain 2)
- TCTA (T cell leukemia translocation altered)
- TLR3 (toll like receptor 3)
- TLR4 (toll like receptor 4)
- TMEM178A (transmembrane protein 178A)
- TNFAIP6 (TNF alpha induced protein 6)
- ZFPM1 (zinc finger protein, FOG family member 1)
- ZNF675 (zinc finger protein 675)
